# PROBENECID

Organism: Homo sapiens
Source: Probes & Drugs

Targets (18):
- ABCC2 (ATP binding cassette subfamily C member 2): biochemical pActivity 4.38
- CA12 (carbonic anhydrase 12): biochemical pActivity 5.91
- CA2 (carbonic anhydrase 2): biochemical pActivity 6.37
- CA9 (carbonic anhydrase 9): biochemical pActivity 6.44
- FBXO3 (F-box protein 3): biochemical pActivity 4.7
- PANX1 (pannexin 1): antagonist
- SLC22A11 (solute carrier family 22 member 11): inhibitor; biochemical pActivity 4.26; cellular pActivity 4.35
- SLC22A12 (solute carrier family 22 member 12): biochemical pActivity 4.44; cellular pActivity 4.3
- SLC22A20P (solute carrier family 22 member 20, pseudogene): cellular pActivity 5.08
- SLC22A6 (solute carrier family 22 member 6): inhibitor; biochemical pActivity 4.9; cellular pActivity 5.13; drug target
- SLC22A8 (solute carrier family 22 member 8): inhibitor; biochemical pActivity 5.05; cellular pActivity 5.18
- SLCO1A1: cellular pActivity 4.13
- SLCO1A4: cellular pActivity 4.14
- SLCO1C1 (solute carrier organic anion transporter family member 1C1): inhibitor
- TAS2R16 (taste 2 receptor member 16): negative allosteric modulator, antagonist
- TAS2R38 (taste 2 receptor member 38): antagonist
- TRPV2 (transient receptor potential cation channel subfamily V member 2): activator; biochemical pActivity 4.5
- UGT1A7 (UDP glucuronosyltransferase family 1 member A7): biochemical pActivity 4.02
